congenital muscular dystrophy-dystroglycanopathy type A5
Homo sapiens, Rat Genome Database disease ontology annotations

A congenital muscular dystrophy-dystroglycanopathy type A that has material basis in homozygous or compound heterozygous mutation in FKRP on 19q13.32.

Identifier: DOID:0111241
Synonyms: congenital muscular dystrophy-dystroglycanopathy with brain and eye anomalies type A5; MDDGA5; muscular dystrophy-dystroglycanopathy (congenital with brain and eye anomalies), type A, 5; Walker-Warburg syndrome or muscle-eye-brain disease, FKRP-related
Parent terms: is a congenital muscular dystrophy-dystroglycanopathy type A
Evidence codes: IAGP association of genotype and phenotype

Genes annotated directly (1):
- FKRP (fukutin related protein): IAGP from ClinVar; IAGP from OMIM; IAGP from ClinVar PMID:11592034; 9 more
